response to monosaccharide
Rattus norvegicus, Gene Ontology annotations

Any process that results in a change in state or activity of a cell or an organism (in terms of movement, secretion, enzyme production, gene expression, etc.) as a result of a monosaccharide stimulus.

Identifier: GO:0034284
Synonyms: response to monosaccharide stimulus
Parent terms: is a response to carbohydrate
Child terms with annotated genes: response to hexose (276); response to L-ascorbic acid (16); cellular response to monosaccharide stimulus (160); response to glyceraldehyde (1)
Aspect: biological process
Evidence codes: IDA direct assay; IEP expression pattern

Genes annotated directly (3):
- Bcl2 (BCL2, apoptosis regulator): involved in, IEP PMID:26261574
- Hmgcs2 (3-hydroxy-3-methylglutaryl-CoA synthase 2): involved in, IEP PMID:1967579
- Plcb1 (phospholipase C beta 1): involved in, IDA PMID:11377826

Further genes annotated to more specific terms (288):
Sesn2, Ptprn2, Sparc, Col6a3, Cyp19a1, Sod2, Arg2, Pck2, Hnf4a, Tgfbr2, Aqp4, Ep300, Angpt2, Casp3, Lin28a, Ptk2b, Gpx1, Ca1, Hid1, Eln, Prlh, Ccdc186, Lcn2, Apoa2, Hp,
Glrx, Brd4, Ccnd3, Rack1, Nkx2-2, Slc2a2, Gip, Ppp2ca, Txn1, Ccn2, Acan, Nnat, Atg7, Pfkfb1, Igf1r, Men1, Pcsk1, Ptgs2, Ldha, Pten, Gpr82, Mapk14, Il1a, Slc2a5, Ang2,
Met, Ern1, Mir320a, Gck, Prkcb, Slc37a4, Gjb6, Ccl2, Slc8a1, Gys2, Rbm4, Capn10, Nppa, Sftpc, Smad4, Mlxipl, Ptk2, Mir16-2, Rab11b, Sidt2, Selenot, Endog, Ndufa9, Col4a3, Pfkl,
Acsl5, Eif2b4, Pik3r1, Col1a1, Mef2a, Pck1, Vcam1, Egr1, Prkcd, Nr1h4, Cdc42, Lep, Ensa, Sin3a, Srebf1, Guca2b, Cga, Acp5, Unc13b, Ncf1, Kcnj11, Gata4, Apoc3, Ptger4, Selenos,
Prkaa2, Apom, Sarm1, Mir192, Mir337, Slc12a6, Slc2a3, Nampt, Xbp1, Gper1, Glul, Ager, Rasal2, Rab34, Plau, Lgals1, Foxa2, Oprk1, Mir27a, Pdx1, Ppp3ca, Arv1, Ctsl, Rptor, Hnf1a,
Fshr, Rnf146, Nme1, Foxo3, Nucb2, Pax2, Rps6kb1, Cltrn, Prkcq, Ucp2, Gjd3, Adipor2, Gas6, Prkaa1, Polg, Tra2b, Cyba, Mir125a, Tjp1, Tgs1, Nos2, Nptx1, Neurod1, Syt13, Trh,
Eif2b3, Sftpb, Tgfb1, Smad2, Txn2, Raf1, Aacs, Mfn2, Tcf7l2, Casr, Mir222, Mir21, Slc29a1, Wdr35, Thbs1, Th, Gstp1, Tcam1, Mfn1, Fn1, Myc, Casp6, Gckr, Slc34a2, Prkaca,
Mir410, Cma1, Mafa, Pik3ca, Acvr2b, Cyp11a1, Pklr, Kat5, Mir130a, Ncf2, Twnk, Cat, Jagn1, Il1r1, Irs2, Pax6, Hmgb1, Rab11fip2, Ins1, Usf1, Fkbp1b, Eif2b2, Gpam, Bad, Nos3,
Smarca4, Syt4, Mir532, Elavl1, Gclc, Igf1, Opa1, Ildr2, Ace, Gpld1, Glcci1, Icam1, Adcy8, Ppara, Fshb, Hnrnpk, Sgcb, Ucn3, Srf, Hnf1b, Krt18, Gja1, Rmi1, Ptprn, Itga2,
Cartpt, Eif2b5, Acvr1c, Ctsb, Slc26a6, Star, Fam3c, Vwf, Tnf, Zbtb20, Rhoa, Smad3, Slc30a8, Rab11fip5, Nr0b2, Vamp2, Hif1a, Zfp236, Slc39a14, Hmga1, Grik5, Aldob, Il1b, Eif2b1, Camp,
Fgf21, Hsd17b3, Dicer1, Gclm, Fam3a, Gipr, Khk, Ppard, Slc12a7, Glp1r, Nme2, Cpb2, Mir221, Cpe, Txnip, Sox4, Mir146a, Zbed3, Insr, Kcnb1, Si, Serpinf1, Ghrhr, Ppargc1a, Cdkn2a,
Hsd3b1, Cdkn1b, Mir200a, Ogt, Serpine1, Fis1, Usf2, Grk2, Trem2, Cyp7a1, Mef2c, Col6a2, Adipoq
